The canonical retinoid cycle in rods (twilight vision)
Homo sapiens, Harmonizome dataset Reactome Pathways 2024

Link: https://reactome.org/PathwayBrowser/#/R-HSA-2453902
Set type: pathway
Association: protein-pathway associations from curated pathways
Measurement: association by literature curation

Genes (22):
RBP3 ABCA4 RDH11 HSD17B1 MYO7A STRA6 RPE65 RBP1 RDH16 RDH12 CYP4V2 RDH5 HSD17B6 RDH10 RLBP1 DHRS9 TTR RBP4 RHO LRAT SDR9C7 RDH8
